# calmodulin binding (GO:0005516)

Organism: Rattus norvegicus
Source: miEAA, GO Annotations indirect mature

microRNAs (8):
- rno-miR-1-3p
- rno-miR-145-5p
- rno-miR-214-3p
- rno-miR-223-3p
- rno-miR-30c-5p
- rno-miR-34a-5p
- rno-miR-494-3p
- rno-miR-499-5p
